Gaucher's disease type II
Homo sapiens, Rat Genome Database disease ontology annotations

A Gaucher's disease characterized by rapid neurologic deterioration with cranial nerve and extrapyramidal tract involvement that has material basis in homozygous or compound heterozygous mutation in the GBA1 gene on chromosome 1q22.

Identifier: DOID:0110958
Synonyms: acute cerebral Gaucher disease; acute neuronopathic Gaucher disease; Gaucher disease, acute neuronopathic type; Gaucher disease type 2; Gaucher disease, type II; GD2
Parent terms: is a Gaucher's disease
Evidence codes: IAGP association of genotype and phenotype; ISS sequence or structural similarity

Genes annotated directly (2):
- GBA1 (glucosylceramidase beta 1): IAGP from ClinVar; IAGP from ClinVar PMID:10079102; IAGP from ClinVar PMID:10649495; 5 more | susceptibility, IAGP from OMIM
- PRX (periaxin): IAGP from ClinVar PMID:11133365
